Organism: Homo sapiens
Source: Harmonizome dataset HMDB Metabolites of Enzymes
Set type: metabolite
Association: protein-metabolite associations by manual literature curation
Measurement: association by literature curation

Genes (34):
APOA1, APOA4, APOA5, APOB, APOC3, APOE, CD36, CEL, CES1, CETP, CPT1A, CPT1B, CPT2, DGAT1, DGAT2, LIPA, LIPC, LIPE, LIPF, LIPG, LPL, MGLL, MOGAT1, MOGAT2, MOGAT3,
MTTP, P4HB, PLB1, PNLIP, PNLIPRP1, PNLIPRP2, PNPLA3, PNPLA4, SLC27A1

Gene set: TG(20:1(11Z)/22:5(7Z,10Z,13Z,16Z,19Z)/18:2(9Z,12Z))
Link: http://www.hmdb.ca/metabolites/HMDB50817
